Compound: CRYPTOLEPINE HYDROCHLORIDE
Species: Homo sapiens
Database: DGIdb

Targets (4):
- MAPK11 (mitogen-activated protein kinase 11): DTC
- MAPK13 (mitogen-activated protein kinase 13): DTC
- MAPK12 (mitogen-activated protein kinase 12): DTC
- MAPK14 (mitogen-activated protein kinase 14): DTC
